Organism: Drosophila melanogaster
Source: FlyBase gene groups

Members (2):
- CG9920 (uncharacterized protein)
- CG11267 (uncharacterized protein)

Gene group: Heat shock protein 10 chaperonins (HSP10)
Identifier: FBgg0001795
Parent terms: subgroup of Heat shock proteins (HSP)
